Organism: Homo sapiens
Source: Harmonizome
Disease-gene interactions from manually curated literature

Neuraminidase deficiency with beta-galactosidase deficiency: CTSA
Lower Extremity Deformities, Congenital: PCSK5, HOXD10
Protein C Deficiency: PROC
SPECIFIC LANGUAGE IMPAIRMENT 2: SLI2
Amelogenesis imperfecta, hypoplastic/hypomaturation, X-linked 1: AMELX
Orofacial Cleft 5: MSX1
Deafness, Autosomal Recessive 16: STRC
PARKINSON DISEASE 14, AUTOSOMAL RECESSIVE: PLA2G6
Mental Retardation, X-Linked 82: MRX82
Familial Hypophosphatemic Rickets: CLCN5, PHEX
Isolated Growth Hormone Deficiency, Type IB: GH1, GHRHR
COMPLEMENT COMPONENT 2 DEFICIENCY: C2
  NT MGI. (Human Disease Ontology, DOID_0060295)
Mycoplasma Infections: NOS2, CASP3, CDH1
MUSCULAR DYSTROPHY-DYSTROGLYCANOPATHY (CONGENITAL WITH MENTAL RETARDATION), TYPE B, 3: POMGNT1
3-methylcrotonyl CoA carboxylase 2 deficiency: MCCC2
Systemic carnitine deficiency: SLC22A5
Glutathione Synthetase Deficiency of Erythrocytes, Hemolytic Anemia due to: GSS
Sensorimotor neuropathy with ataxia, autosomal dominant: SCA18
Polycystic kidneys, severe infantile with tuberous sclerosis: PKDTS
Tangier Disease: ABCA1
  OMIM mapping confirmed by DO. [LS]. (Human Disease Ontology, DOID_1388)
Fetal Alcohol Spectrum Disorders: BPIFA1, NOS1
Amyotrophic Lateral Sclerosis 2, Juvenile: ALS2
  A type of ALS with juvenile onset caused_by mutation located_in alsin gene located_in chromosome 2. (Human Disease Ontology, DOID_0060194)
Glaucoma 1, Open Angle, A: LMX1B, CYP1B1, MYOC
Arenaviridae Infections: TFRC
Diabetes Mellitus, Neonatal, with Congenital Hypothyroidism: GLIS3
MYOPATHY, CONGENITAL, WITH FIBER-TYPE DISPROPORTION: ACTA1
Short Rib-Polydactyly Syndrome: DYNC2H1
Glaucoma 1, Open Angle, G: WDR36
Nephropathy, Progressive, with Deafness: NEDE
LONG-CHAIN 3-HYDROXYACYL-CoA DEHYDROGENASE DEFICIENCY: HADHA

Collection: CTD Gene-Disease Associations
